Organism: Homo sapiens
Source: DisGeNET, all sources
Class: Disease or Syndrome

Score 0.1 to 0.3 (8):
- GATA1 (GATA binding protein 1)
- RPL26 (ribosomal protein L26)
- SLC22A5 (solute carrier family 22 member 5)
- SEC23B (SEC23 homolog B, COPII component)
- KLF1 (KLF transcription factor 1)
- TET2 (tet methylcytosine dioxygenase 2)
- CDIN1 (CDAN1 interacting nuclease 1)
- COX4I2 (cytochrome c oxidase subunit 4I2)

Score below 0.1, mostly text-mined (2):
MAN2A1, MVK

Disease: Anemia of inadequate production
UMLS: C0678199
